Relations of Homo sapiens GABARAP in MSigDB transcription factor motif sets, through Pathway Commons

GABARAP has its expression controlled by BPTF; FOXO4; GFI1; IRF1; ITGAL; LEF1; MAX; MAZ; MYC; PAX4; PBX1; SP1; SREBF1; TCF3; TFCP2; ZEB1; ZNF384.